Sox6
Mus musculus (genes given as human orthologs), Harmonizome dataset JASPAR Predicted Mouse Transcription Factor Targets 2025

SRY (sex determining region Y)-box 6. This gene encodes a member of the D subfamily of sex determining region y-related transcription factors that are characterized by a conserved DNA-binding domain termed the high mobility group box and by their ability to bind the minor groove of DNA. The encoded protein is a transcriptional activator that is required for normal development of the central nervous system, chondrogenesis and maintenance of cardiac and skeletal muscle cells. The encoded protein interacts with other family members to cooperatively activate gene expression. Alternative splicing results in multiple transcript variants.[provided by RefSeq, Mar 2009] (NCBI Entrez Gene Database, 55553)

Link: https://ncbi.nlm.nih.gov/gene/20679
Set type: transcription factor
Association: target gene-transcription factor associations predicted using known transcription factor binding site motifs
Measurement: association by computational motif search

Genes (2500):
SYCP3, VN1R5, PRAMEF7, SPIN2B, ZNF34, EIF1AY, PRL, ALYREF, OR5P2, DEFA6, OR14C36, OR8K3, OR5B3, OR8G5, OR2AG2, OR4C15, LILRB5, MRGPRX1, KRTAP4-5, LOC107987479, CDC5L, KRTAP4-3, SULT2A1, IFNA7, MAGEA10,
CLDN34, PRSS2, ZNF429, WDR18, SSX4B, LY6S, MSANTD5, SPOP, OR4C46, TAS2R14, KLK1, OR5AN1, OR5H15, APOL3, OR4D10, POTEA, UGT1A7, CYP3A5, VN1R4, OR2H1, SLCO1A2, OR4A16, H2AL3, FAM9B, OR8H3,
KLRB1, FPR2, GBP6, ADAM20, RNASE3, KLRC1, ZNF845, OAS1, CD200R1, F9, SERPINB9, MAGEB6, TRIM5, OR5T3, PHF11, LIM2, FBXW12, CCL21, LPA, NAT8, SERPINA1, CD209, CES1, ZNF780A, RBMY1D,
HSD3B1, SENP2, OR4C11, THOC7, MRNIP, PDZRN4, OR51F1, SERPINA3, TRIM6-TRIM34, PKMYT1, OR7G2, ANG, OR4B1, DESI2, OR10A3, HAVCR1, NLRP4, OR4X2, OR14A2, SLC22A9, SIRPB1, CES2, DISP2, ATXN7, CENPT,
ERMARD, OR2T5, CHIA, MOBP, OR5B12, OR52R1, OR5T2, OR4C16, OR8G3, VPS72, RNLS, MTRF1, OR8B12, H4C15, TMEM220, TMEM163, DNM2, OIT3, ARHGEF7, HEMGN, ATG7, CRISP3, TCHH, CYP4F8, OR7E24,
S100A9, TEX13D, OR52N2, ATAT1, SERPINB6, GZMB, OR5K3, OR10G2, DYNLT1, TAS2R10, MID2, H2BC13, KRTAP10-11, HSD17B4, OR7A17, OR7G1, FMO4, SPINT4, CLEC4C, MUC13, PRPS1L1, OR5K4, NUDT19, SLFN11, ACKR4,
KRTAP4-1, OR5M1, CNRIP1, STYX, REEP4, CREG2, MOB3C, SPINK1, OR5L1, PM20D1, CD1D, CST9L, ALKBH8, XCR1, TPSB2, DEFB105B, OR5V1, PTGES2, UNC79, SLCO6A1, ATP1B4, MPZ, CHRNB2, OR2A1, OR10AG1,
CNEP1R1, OR5D18, DYNC1I2, CEACAM21, TM4SF4, PIWIL1, CCNB2, PTGER2, CYP4F12, UBL4A, VDAC2, UBE2E2, E2F5, IL17RA, CENPS-CORT, XKR8, TRIM43B, MOXD1, GHRH, LSP1, SPMAP2L, CWC22, CTAG1B, GAPDH, CKS1B,
CLCA4, LLGL1, OR5AC2, OVGP1, TSPOAP1, SRFBP1, PLEKHS1, SLFN12L, TEX13B, CDH15, CCDC146, FAM185A, IL22RA1, ZC3H4, MTCL3, AOC1, OR7D4, OR8D1, FTH1, UNCX, SLC6A20, FEM1C, GAL3ST3, TAS2R3, OR6C76,
SBDS, KLHL25, RPL29, OR4C6, OR4S2, TES, RB1CC1, PNKD, CST3, EGF, RBM12B, RBM41, MRPL37, ANTXRL, DGKE, LCE7A, SMIM18, ERVFRD-1, TUBB, CENPA, COMMD9, ELANE, SLTM, TFAP2B, NANOS3,
GUF1, GUCY1A2, DTD1, IFT70B, INTS10, H3-4, H3Y2, LOC112694756, TAC4, VPS50, DVL3, TET1, OR5M11, UCMA, PPP1R2B, TMEM70, CSTA, H2AB2, TXK, CPSF6, OTOS, AKR1B10, GAA, PDXP, OR52E6,
OR2A14, CACNA1F, C5, FSCB, RHAG, NUDT5, MYO18B, PCNX4, UBE2E1, FSTL5, TMEM191B, ATF7IP2, KHDC1L, PLEKHG5, CSDC2, PROCR, TNFSF10, ZNF48, SEPTIN1, ZC2HC1C, GSDMC, MYOD1, B2M, HAMP, SPATA31F1,
TMEM86B, RIOK2, URAD, OR4K15, GLIPR1L1, GALP, GPC6, TAS2R13, ZC3H12B, MGA, SFTPD, OR10P1, PRELID1, ALPP, KCNMB3, SLC6A16, SOCS6, CLU, CALCRL, CLEC10A, FAM229B, TUBE1, GFM1, USHBP1, PRSS48,
ZBTB39, TIMM21, AKR1C1, IRGM, UBP1, ACP5, LYSMD3, PDILT, NUP50, LPIN3, ASF1A, OR1M1, ZNF12, UXT, PIN4, SSX2IP, ORM2, PEX11B, CSN1S1, LRIT2, TRAIP, FTMT, ACOT9, DNAAF6, PDE6A,
OR52N5, TREML4, NNT, TSPYL1, CFB, BCO1, RNF7, SLCO1B1, MAPRE2, POFUT3, BCL7A, NUB1, SERPINA9, MANBA, LRRC47, KRTAP4-12, KIZ, OPN5, ATP5MGL, FAM13A, PGK2, CD3D, HES5, SLC28A2, L1CAM,
OR4L1, LENG1, HMGN3, BBS10, PPP1R9B, PRPF8, DRC1, SERPINA2, CHGA, KLHDC10, CCT8L2, GML, NODAL, PPP1R17, CYP2J2, BCL2A1, SEC11C, HS3ST1, PRICKLE3, EFCAB8, CCDC33, HEPACAM2, DMTF1, PRSS35, SUN5,
SP140, OR10V1, ADAM30, OR51S1, ZNF724, TNIP3, ZNF160, MARCHF1, DYNLT2, UGT3A2, LAPTM4A, OR6C68, OR4D2, KCTD14, RAB19, DGKB, OR5D3, SMIM40, LARP7, UGT1A6, HBA2, RNF138, KATNAL2, XRCC6, NUTM1,
CLEC2D, ADAT3, PSMA7, NHLRC1, HEATR1, MNDA, GARIN4, KCNJ1, ANKRD65, HOMER3, NDP, CDKL2, MAML2, OR5M8, RNF182, EFCAB9, OR9I1, SERPINB1, HSD17B12, SNX3, RAB11FIP2, ARL14EPL, RAB5IF, FYB1, CFAP65,
CERS1, ZNF892, TECRL, BRMS1L, ANKRD37, OR2T7, SORD, EDEM3, GZMA, IL19, DYRK1B, TLE5, CPEB3, SNRPB, COX5B, SERPINB3, LTBP3, ZMYM1, MELK, MORN3, CD300LF, SLC7A6, TMT1A, DNAH7, SOD2,
NTSR2, RSBN1L, IQGAP1, CA2, DDAH2, MIPOL1, SNRNP200, CLDN6, HEATR4, IER3IP1, BSPRY, IFT38, TMEM144, REG1B, BPIFB3, DDX46, KRTAP13-3, CCL4L2, ZNF233, OR10H2, SELENON, ODAM, ALDH1A1, OR51B6, VSIG2,
GREB1, LDHA, TGFBR3L, OR11H4, IFT56, MRPL40, CRB1, NPPC, APOC1, RTP2, LGSN, ZNF274, LNP1, PCOLCE2, GIGYF1, CAPZA1, HAX1, OR56B1, FAM217A, OR5D14, ADHFE1, ELAC2, NAPSA, MECR, FGF22,
GAB2, SBK3, AQP9, ETV1, PLA2G7, PLEKHA6, GDAP1, TEX50, HOXB7, CLCA2, OR2T8, SMIM11, H2BC4, SOD3, INS, ZNF205, OR51I1, EEF1G, RFTN2, MINDY4, SGPP2, PLCXD2, PCDHGB7, SHLD1, EPSTI1,
BNIP5, TG, SEMG2, HNF1A, CETN2, WASH8P, IFT43, NIPSNAP3A, PPM1J, SFTPC, GRK1, SNW1, ALDH3A1, PRDM1, TANK, OR6B3, TRIM28, SAXO1, KERA, ZNF395, GATAD2B, AP5M1, OR5AS1, MACROD2, CIDEB,
ABO, EDIL3, KRTAP5-11, GC, GPX6, SPMIP3, NAF1, NDUFC2, TMEM217, NPC1, ATG4A, OR8A1, HEATR9, OR10X1, RCBTB2, MS4A12, AGMO, DYNC2LI1, RELB, BABAM1, XAF1, PLSCR1, REDIC1, PLP1, ATXN7L3B,
GCNT3, CCR1, RAB29, SRRM2, LRRC30, EPRS1, MED23, OR2A2, OR1A2, RBM4B, IQCF3, VPREB1, TAS2R46, MIA3, CLVS1, YTHDC1, FATE1, GSTM1, PRDX5, THRA, TEX12, ZNF226, ZCCHC12, GIMAP8, AGXT,
PNPT1, HOXB2, PLCB1, SLC38A1, PTH2R, AIFM2, LIPF, GSDMA, EIF4A3, SERPINA7, NKAIN4, CDCA8, KEL, DTWD1, FAM227B, MDM4, MAN2C1, ZNF627, SPMIP6, OR10A2, LIPC, BTK, LRRC8D, CALML5, KRTAP13-2,
PSKH1, IL20RA, MKKS, PLPP6, ASPM, PCDHB5, MMAB, TTR, TEX22, AP1M2, GLYAT, CFHR1, CASK, KLC4, ITPA, SPACA5, MSLN, CSRP3, PCMTD2, AKAP3, TRAPPC4, SPATA31H1, CLEC4D, CD109, CRTAC1,
DMAP1, ARMCX3, PCDH11Y, LRIG3, GRB7, TNFSF4, RDH16, ZNF239, HPD, GPATCH4, GZMK, OR6C6, TARS3, DYRK2, DIDO1, LRRN4CL, OLFM4, TMEM40, GRIPAP1, PGK1, CBR1, TEX55, TRIML2, BCL2L15, PPIE,
MAP3K19, GDNF, CX3CR1, NUFIP2, EHD3, IDO2, SPI1, LRRN3, FGF7, LRRFIP1, P2RY12, PPM1F, CFAP410, DYNLRB2, USP9Y, DOHH, STK38, NICN1, NECTIN2, FETUB, SPO11, RNF212B, ZNF561, ASB11, TCEAL6,
PTH1R, CASP8AP2, CATSPER1, CDH9, BCAP29, ITGA6, CABP2, NR2E3, OR10Q1, CCNI, RFT1, DEFB113, AHSG, PDZD2, OTOA, SFTPA2, DUSP10, TMED9, SIGLEC15, MTMR2, HLA-DOA, KLF4, OR6B1, ANKEF1, CXADR,
PGGT1B, TSSK3, ACOD1, OPTC, RAD51B, MED9, CD300E, SMIM23, MYO7A, ARPP19, MPC1, SYNGR2, CDH18, VPS4B, NAA30, AKIRIN2, KRTAP5-2, OR4F17, PHOX2A, SLCO1C1, RETNLB, HPSE2, TLR9, FANCL, HIPK4,
PPIG, COPS6, OR11A1, CDHR2, PRKCQ, MBNL2, FRMD4A, MCAT, TSPO, DERL3, ATP13A2, FAM240A, ARL9, CWH43, EIF3J, HOMER1, SLC5A9, LONP1, CTNNB1, NRXN3, GRID2, S100Z, OR52A5, DDI1, PLPPR2,
ZNF593OS, CLDND1, TTC9B, OR9K2, NDUFA2, NPY1R, VTI1B, SPART, UBAP1L, GYS2, ST6GALNAC1, LAPTM4B, SPIRE2, IMPA1, COX6B2, GPR33, GSAP, GCSAM, ABRAXAS2, SLC5A12, MINDY1, FABP12, IMPDH2, GRIA3, OR7G3,
ZBTB3, PSMC2, DNAJC2, SMCO1, CDH20, NSUN6, EIF4A2, WDR19, CPA5, MRPL24, NEUROD6, GJA1, FILIP1, CYP27A1, TREML2, SPATA24, DNAJC15, BIN2, PAIP2, CUL5, AQP12B, NKX2-1, TMED1, TUBG2, SELENOP,
PMVK, RPS6KA3, MAPRE3, SLC7A11, ATL3, PDCD4, OXLD1, CCDC137, DCAF1, CTC1, HSD17B13, BCHE, KANK3, OR6C70, SGTA, CTXND1, COASY, RRP1B, SSUH2, PITRM1, GPR21, ADPRHL1, NGFR, RNF5, PSCA,
ERMAP, NFE2L3, LTBP1, TCL1B, HRH4, HLA-DOB, HOXA10, OR1J4, KNSTRN, CXXC1, C4A, OR52N4, GPR183, SLC13A1, CHL1, CNGA4, OR8K5, ITGB8, CLASP1, FMO3, AVEN, PARM1, USP4, SMARCAD1, SMPX,
HEPHL1, CCND3, TPRG1, ZNF536, PRR11, SLC2A10, EDDM3B, P4HA1, MRPL41, AMTN, TMEM95, FBXL13, ARMC10, LRIF1, VDR, SLC36A1, TRIT1, CELF2, SERINC1, CATSPERT, PRELID3A, SPICP3, MBD4, RBM47, GRB14,
GOLGA8G, CLK4, CABYR, UCP3, CELSR3, LY6L, OR5AU1, BRSK1, PEX11G, RAG1, IFTAP, ANXA11, TECR, IGSF3, TSPAN8, GIPC1, TNFRSF8, PCDHA4, IFIH1, KCNK16, TAS2R7, HYAL2, NIBAN2, MYO9A, SENP8,
ENDOV, TCF7L2, LIMD2, RPGRIP1, SLC39A8, UBL7, MLLT6, CXCL10, ITGBL1, STMN1, GBP2, STIMATE, SLC4A3, ARHGAP36, PPP1R42, OR8D2, CHCHD4, PRSS51, SPMIP10, HOXB8, FAM13C, VIRMA, MICOS10, ZNF121, KPNA2,
NR1I2, PCDH15, SLC26A9, WASHC4, DCX, CCDC54, GNG2, VPS33B, JKAMP, THBS3, OR9G4, CDC42SE1, DOK7, CD81, NUTF2, EMILIN1, LMOD1, CASP1, PSMD10, RNASET2, PCDHB9, SINHCAF, APH1A, THEM4, HOXB3,
ANGPT1, RDH12, TAS2R1, MOCOS, CRABP2, PSMC1, QTRT2, TCP10L, ZNF260, PMFBP1, TPSG1, PLAGL1, ACOT1, SGK1, GLRB, KRT222, CFLAR, ARHGEF37, OR5AR1, DUSP12, CCBE1, CMTM5, KIF20B, GPR82, CCNH,
PRPF19, EIF4EBP3, OR10G9, RIPPLY1, KCNQ1, SCAND3, FNDC10, CPSF4L, CD226, KRTAP3-3, MORN4, FCAMR, SPMAP1, HACE1, COPS4, WDR20, RNASEL, LIFR, PHF1, ZNF606, BMX, CHD9NB, APEX2, PIWIL4, IFNE,
CC2D2A, MYH3, RNF43, CYP21A2, HIKESHI, PCGF3, SEL1L2, ZNF532, LPGAT1, OXGR1, MAFF, TMEM204, TMEM156, ZNF629, UBXN7, NONO, ZNF775, PCDHA9, CNTN4, FAM163A, TMEM41B, PIAS1, ACTR1B, NAA20, BCL11A,
ACY1, CNMD, MINAR2, HEXB, SLC26A6, CNPY2, DEDD, TINAGL1, MARCO, RNF19A, OR52B4, LMAN2L, CYBB, SLC43A3, YTHDF2, KLHL38, TMPRSS3, DNAI7, PRPH2, FOXRED1, MAB21L1, CFAP96, CHIT1, SLC24A1, ZNF697,
ANKUB1, SCARA5, PNPLA8, GALNT18, EQTN, KCNH1, PCSK6, MICA, RAMP1, COMP, NASP, PLCB4, PIPOX, UGT1A3, PHLDA1, KRT15, SLC9A4, IAPP, LYPLAL1, IL2RA, SLC17A4, ERCC5, ELL2, CDS2, POC1A,
ATP10D, LZTS1, FAAP20, GOLGA8B, IFFO1, TBC1D25, PLEKHG6, PLPPR5, MPEG1, FTL, COPS2, CRB2, MUSTN1, CHRNA5, DLG1, SLC35A2, RPSA, LINGO4, HBE1, HOXB1, DDX59-AS1, LOXL1, WDR88, WBP2, OR2F2,
SLX4IP, ATG10, SEPHS1, FBF1, OR3A1, UCN2, DNAJB14, ACD, NPSR1, OR56B4, DENND3, SYSRN, FLNC, SEPTIN9, CEP192, OR2J2, PIMREG, FBXL15, USP9X, TUBB3, OBP2B, KCNJ16, MPP4, GARIN2, ITLN1,
SDHC, PRSS23, FRMPD4, AKAP5, SOCS4, SYT17, TTC21B, CD151, RGS8, GLMP, FBLN1, PDCD1LG2, VIL1, RTP3, OR5D16, CDKN2B, ZBTB4, PSMD9, MORN2, TTC9, ZNF655, MTFR1, JADE1, LRRTM2, FGF21,
WDR6, TTC14, PSMA3, ABCA9, GALK1, CCDC62, TMEM248, CTRL, NXPE2, F12, SUN2, RASL12, IL10RB, GSTK1, IL24, MLH3, DECR1, MAGEL2, GABARAP, ZNF207, ARHGAP9, CETN1, ADIPOR2, MRPL38, QARS1,
LMO3, OR13G1, TRAPPC8, C1D, MYH7B, MAT2B, CSF2RB, MKRN3, TCEANC, CCDC169, EFHD1, XAB2, OR6C1, NUDCD2, PIGK, CACNG8, CD47, TMSB10, PSMA8, HMGB4, DTNA, MASP1, ZG16, PXMP2, IL17F,
SCGB3A2, MAGEB2, GSE1, SLC25A18, PRSS16, ACTMAP, PPP1R2C, UBE2I, CRK, SLC25A45, ADAMTS6, PEX6, SCN2B, OR5AL1, ADAM28, GPSM1, JCAD, FGF3, FBLIM1, OR51G1, PCMTD1, TRIM8, RGS3, AK1, REEP5,
ZDHHC19, ZNF750, PLCL1, HRC, SSH2, SLC10A3, ZNF280D, LRRTM3, NIF3L1, AMDHD1, CNFN, ZSWIM1, PPIL3, RNASE12, R3HDML, IDI2, PMEL, PTGES, SDHAF4, SLC25A14, DENND1C, TAF1D, SPDYE21, NUDT13, TMEM86A,
DPY30, OVOL3, VPS39, RAB3IP, CRYBB2, CABP5, CYCS, RRP9, TSPAN32, MEIG1, IGFBP4, TTC27, ZDHHC11, NUP93, NEK6, SLC3A2, POLR2C, MEIS3, F13B, SMIM10L2B, KLF11, MRPS17, SMIM8, RPLP1, IL21,
LRRC10, MPZL2, DPEP1, NHSL1, MS4A5, ARFGEF3, POLR2M, MS4A2, TSPO2, ARL3, MPP3, KRT35, MUSK, TTC22, PCDHGA5, WHAMM, DUOXA1, ELP6, GPATCH2L, PCDHGB6, DAPP1, SPAM1, ENDOG, LY6G6F, DAAM1,
KCNE2, OR13H1, MPLKIP, LOC105378220, MATR3, REG1A, TNP2, ANKRD34C, APOOL, UHRF1, GIMAP4, RANBP2, RESP18, FCN1, ZNF212, OR4E1, ARMH2, EGR3, HDAC4, CMKLR1, TMEM229B, NDE1, SMC4, IFT80, MARF1,
RUNX2, ACSL6, CD59, ART4, IL33R, OR10W1, TMEM52B, HCLS1, IL17RB, ZFHX4, INTU, CYP11A1, ARHGEF38, PES1, XRCC1, PKIA, OR4C12, CACNG1, RCL1, SYNE1, MAG, STAT4, ZC3H12D, ERCC3, NOP58,
GRN, DZIP1, CLEC4E, CHRNB3, YWHAB, MMACHC, TMED10, EIF2D, ERP27, OR5A2, CENPE, ANKRD45, PPP4C, MYL3, ZFHX3, SLC25A24, RYK, CEACAM19, IL34, GRAMD2A, ZSCAN12, OR8K1, TSPAN3, CFAP77, EGFL7,
GSDME, DCT, KIRREL3, PPM1A, MLF1, SLC39A1, CSTPP1, ORMDL2, ZNF524, KLHL18, MROH1, ATP6AP1, ARMH4, LHX8, COX6A2, XPNPEP2, HSP90AA1, DLX1, PHEX, PDIA6, FASTKD1, ZBBX, FAM169A, QRSL1, RTN4IP1,
SLC25A2, GABRA6, CYP2S1, ZSCAN5B, GFUS, VWA8, HSPBAP1, FMOD, OR6X1, GMNC, BCL11B, ANKFY1, TXNDC15, MED12, TP53RK, MYH14, PAGR1, DNAAF3, OR51M1, DENND4B, GIT2, CRPPA, ZNF414, CALD1, EYA1,
RNASE1, STX4, BGLAP, TMPRSS4, STX1B, TMEM267, AHRR, CAPZA3, OR4C45, LY6G5C, TAS2R42, RARRES2, DIPK1C, ZNF665, FKBP14, OR51A7, LTB4R2, MXI1, NPR2, CIMAP1D, ZNF185, KRT28, NUP35, KLF18, ATP6V1H,
CWF19L2, BCL3, ADAMTS8, CLNK, NTN5, ALPK3, DNAJC9, SMPDL3B, CYP4F2, COL26A1, OR9Q2, PGM1, LCN2, CASP12, OR8I2, CHAMP1, ACTRT3, ZDBF2, TNP1, ABRA, EEF2, ESYT2, AASDH, AK8, HUWE1,
CES3, PPP2R5C, ADGRG2, KIAA1210, HSPA1B, TEX35, GNB5, OR4D1, NUP43, SNAP23, SEMA3G, LYVE1, SNRK, EPS15, WFDC12, PCDHGA11, CLEC5A, KCNJ2, SNRNP35, GMPPA, H1-3, RSPH10B, AWAT2, EFCAB13, LYST,
DDX49, COPE, TBC1D1, SHISAL2B, EIF3B, OR2Y1, TBC1D12, PCDHGA12, SPATA31G1, HMCN1, MTF2, AANAT, PKIG, TADA3, VSTM2B, SSBP4, METTL22, CP, TNFRSF11B, PIR, FAM110D, EPHA10, PTGES3, GATM, TSSK1B,
AIRE, RIMBP2, ESR2, BORCS8, CALR, POU2F2, GPM6A, TMIGD1, ARRDC5, MAGED2, GJB4, ADGRF5, NUP205, FAXDC2, ENO3, IL1RAPL1, MTFR2, HSFY1, VPS13C, PTDSS2, TREH, OSR2, SLC27A2, NLRP1, RAB3A,
OR51L1, PSMD7, HCAR1, FBXL5, RUFY4, TCF20, TCP11L2, HSPA13, RBM15, KIF5C, ASL, TXN2, PTPN21, AOC3, OLFML2B, MRC2, DEFB135, DSC3, KRT18, IGFBP6, TRAT1, ZDHHC9, LHPP, LYG2, RGS18,
NQO2, ADGB, SFT2D3, GK2, RCAN1, SIRT4, SMPD4, POLK, MBTPS2, CDC123, CPHXL, CLIC1, SASS6, RPS6KA2, OR7C2, PDHB, FAM204A, SRCAP, GRIFIN, INO80C, LETM1, ITIH6, GYPE, SERTAD1, IKZF2,
CFH, GALNTL5, STK11IP, MPZL3, CEP135, FBXL19, BORCS5, HORMAD1, TACO1, UBALD2, PPP1CA, KY, VCAM1, RXRA, GIMAP1, PDGFC, POU2F3, SMIM29, TYK2, PREB, GHRL, BRD3, HS3ST2, PRC1, TMEM71,
IPCEF1, HSPB9, PAX1, CERKL, NEUROD1, IL25, FKBP9, ITM2C, RBM8A, WAS, SPATA21, PLEKHM3, RPL35, CASS4, FRMPD3, DNAJC28, CCDC141, TEX19, RORB, KIAA0319, NID2, TAOK3, CABLES2, UCHL3, OR52I1,
TRAF3IP2, SPATA9, IL12A, HEMK2, SESN3, PRKAR2A, ZSCAN2, PKD2L2, MYRFL, PHYKPL, CD96, LRRCC1, CHFR, IQCK, KNOP1, ZNF8, CBLN2, HAGH, RNASEH1, TUBA1A, ACTRT1, TRIB1, P2RY13, TNNT2, TBXAS1,
TAS2R41, OR5M9, OR2K2, CD24, MAP4K2, RPN1, LCP2, TRAF4, GKN1, CNTN3, TMEM35B, PBXIP1, LARS2, OXCT2, YLPM1, OR10AD1, MOSPD1, SLC25A30, GRB10, DPPA2, OR6S1, TRMT9B, LECT2, LRRC75B, MYO16,
GASK1B, NYAP2, WFDC8, MAP4K4, SYT5, USP50, WDR11, MRE11, SLC36A4, UBE2Q1, NEB, MYD88, ZFP90, DPYD, ECM2, SPATA6, ZNG1F, CCDC22, CCL23, BICRA, AGXT2, CD40LG, PCYOX1, OR6K2, DNAJB1,
NUDT16L1, PI15, SPATA6L, FHIP1A, BPIFA1, MICAL1, TPP2, NBDY, BTNL2, NSFL1C, IL2, GON7, POU2AF2, IFRD2, OGT, SMIM45, ZNF397, RNASE9, DSG1, MPPED1, KCNA2, FCMR, EEIG1, MYO15B, PAPPA2,
CHADL, HNRNPM, ZKSCAN7, SYT3, KRT40, DAB2IP, MAP3K14, NIBAN3, JAKMIP1, MYEF2, HECA, FYB2, SAMD3, XKR5, F2R, RUBCNL, RFC2, CATSPERG, HDAC1, KRT6C, PRDX4, LRRC20, HDAC7, SMIM3, TSSC4,
FAM237A, CRYGS, GLIS1, C1QTNF4, MTUS2, ANKAR, CLIC5, AGFG1, ZNF711, WIPF3, PIGP, SPOCK2, TRIM42, OR13D1, TBX22, SCOC, COL23A1, FBXL4, KCNQ2, SYNDIG1, DCTN3, LRIT3, CBLIF, IDH3B, IZUMO3,
CCDC81, INTS8, EFTUD2, TM4SF1, JARID2, DBX2, TRMT44, TEKT4, CCL27, DCUN1D4, MICALL2, SPINK9, TTC6, BUB1B, PEMT, BMP2, YBX2, KIF7, MCIDAS, AARS2, PPT2, NKAPL, UBQLN2, ADAM21, PCDHB4,
CMA1, HSD17B6, LZIC, TRAF6, NMNAT1, SUCLG1, OR1N1, MRPL32, CDIPT, TMEM154, TRIM13, SLC35E2B, CDH19, KIF21B, PRAM1, MMP27, PROZ, NECTIN1, KANSL2, PPP1R11, OR4F6, FSBP, CLRN2, RHOJ, SOS2,
OR4D6, SEMA5B, MRPL30, F2RL2, GLT6D1, SH3BGRL2, GGTLC1, DIPK1B, IL3, TLR8, CD320, NCF2, VTN, CFAP45, AK2, FGD3, STPG3, DDI2, PELO, NAT14, TMEM160, CXCR6, ATPAF1, EDN1, DGKD,
PLPP5, DRG2, F13A1, ARL5B, PEBP4, WIPI2, SMPDL3A, ATP12A, GAD1, FBXW8, FDCSP, ZFR, HDHD2, VPS4A, NKX2-6, SKP1, SYCN, CACNA1S, TPTE, MIA, PIK3C3, MYH11, HROB, PRAP1, ENPP3,
BEND7, LMBRD1, PPM1L, SNX32, MRPL33, NDNF, HDAC11, SLC5A2, ECHDC1, SEM1, QPCT, PITX2, LTBR, ORAI1, XKR9, GCLM, COMMD8, KRT5, SPTLC3, WASL, ADD1, TXNDC12, TAF1B, SOX6, OR2T35,
GAL3ST4, PYGL, OXCT1, SIN3A, C1QTNF1, JAKMIP2, LITAF, CTR9, MEP1B, TMEM38B, ABCB4, NARS2, ZNF410, RSF1, AAMDC, VBP1, SNAPC5, CCL24, LANCL2, ICOS, SCAF8, SUB1, ESS2, HGSNAT, LAMTOR1,
SCAMP3, ART3, AGRP, RNF17, RLIM, RCSD1, OGA, PCP2, GLRX3, HLF, SNCA, ITGA7, TNN, GNG7, ETV4, TYW1, GCG, LDHC, LRPPRC, INSM1, UPP1, MPG, FMNL3, BRCC3, SYNE2,
MMP12, OR4F29, UCN3, APOA4, STAU2, RGS10, SPX, DGAT2L6, HSPB1, CMTM2, NXF2, TUB, EPHX4, HOXC5, BTNL9, TAS2R39, STRC, WDR45, TFAP2D, CPQ, ABCA13, KATNAL1, GSTM2, MEX3A, TWSG1,
N4BP2, PHF20L1, HOXC6, OXA1L, MTHFD2L, ADAMTSL2, ACSL5, RUNDC3A, NHSL2, TRIOBP, TEX29, TPGS1, SSC4D, TMEM236, ATF7IP, GGA1, PRKD2, MLLT11, APCS, AARS1, CLIC4, CD3E, POLE4, LGALS3, C8G,
POU5F2, BBS12, ST20-MTHFS, FABP5, DEPDC5, UFSP2, LYZ, HVCN1, NAT10, PPARG, LY96, IGF2, WFDC3, DNTTIP1, TLR1, RPL10L, AP5B1, HBS1L, RNF103, LIMS2, PPEF2, ERI1, IL23R, WIZ, DPYSL3,
TBXT, BCOR, SPATA45, LUC7L, PARD3, MRPL39, UQCRC1, FAM124B, MYO5A, EXOC4, ARHGEF33, SMTNL1, DCTN6, AKR1B1, SELPLG, CRYAB, NADK, IMPACT, CEP170, METTL5, SLC66A2, OR9Q1, CLCNKA, WARS2, PTK2B,
ASRGL1, FUNDC2, PFDN5, CCDC13, TMEM182, GNRH1, MED16, CNOT6, PRPSAP1, TMPRSS12, ERICH4, PRMT3, HOXD12, SLC25A22, OR51D1, ASB18, SIGLEC9, EXO1, UBXN10, FRMPD2, CENPK, TTLL7, PPWD1, TNFAIP6, HEXA,
SHROOM4, MANEA, AFAP1, CHEK2, TNMD, TMEM120A, DNAJC18, FAM187A, EPX, RPS6KC1, UNC45A, ERGIC1, LURAP1L, AGR3, TIE1, CXCL3, FAM171A1, GLI3, TAGAP, NKPD1, RPP21, SAC3D1, AKNA, EIF4H, CCDC184,
POPDC3, MYO3A, NPC2, SCUBE3, SPAG9, CYLD, NDUFS7, SYT12, LRCH1, SAMD14, ANO7, ATOSB, FOLR2, AADACL4, LSAMP, CD63, NUBP2, PEPD, PLA2G5, ZNF474, KCNA3, GABRR3, FBXO32, ANKRD9, MBD3L5,
CCR7, CIMIP4, LMOD2, FNIP1, CDPF1, CHRNA6, FAM110A, S100A2, CSMD3, STAMBPL1, PSD2, PGAP3, RADX, LARGE2, SLC25A23, EN1, ANO6, COL27A1, DOCK2, BCAS1, RNF145, GALNT1, NCEH1, OSBPL7, CACHD1,
RSKR, THNSL1, FAM50B, THEM6, GUCA2B, LUM, ENKUR, NAIF1, FABP9, AKAP6, KCNT2, PLEKHB2, ACTL6B, GATAD1, ENTPD8, MAIP1, PXDN, TPM1, SOX1, COL20A1, STX19, RMND1, SIGLECL1, RBM17, TMPRSS7,
DCPH1, PCDHGA1, FJX1, FNDC9, DNAJB7, EXOC5, QRICH2, SNRPC, PAK1IP1, TRIM54, CRACR2B, THEM5, MYCBP, LITAFD, MROH9, KPNA7, ARPC1A, DEFB132, CDH12, APLNR, NOCT, AGGF1, PCP4, ETV2, SYT13,
ELOVL6, ARPIN-AP3S2, CTF1, CCDC50, OR51Q1, GEMIN2, TOP3B, MKLN1, PACC1, ABCF2, CSRP1, PIGS, LAMTOR4, BAZ1A, NUP42, SMIM43, MS4A14, CTLA4, PSAT1, EIF2B3, AMN, GCC1, RABL2A, OR51E1, FLRT2,
ETFRF1, SH2D1B, MFSD11, HMGCS1, CHRNB1, PTPRH, SULT1C3, SEZ6, SOX10, JOSD2, SAMD15, WHR1, GPC2, MS4A8, EVA1A, AP3B2, HDGFL3, CHST15, ASTL, IVNS1ABP, ZKSCAN1, ZNF32, OLIG3, RNF10, SLC22A8,
ATG9B, CHIC1, PWP1, TRAK1, SLC45A1, PLA2G4B, DKK2, COPG1, METTL23, CYB5R5, TMEM192, ACTR1A, TMA16, OR2A12, PNMA8C, ZSCAN21, IRAK3, SCAMP4, SNRPB2, CD36, OPRL1, IGFL4, KDELR2, TIMM22, SMOC2,
PRKCB, SLC12A3, IL18RAP, FAM216B, VDAC1, AGER, HTR2A, FHL5, WDR82, KCNJ11, CACNG6, TBL1X, ZNF639, SMIM44, HFE, NCOA4, VSTM5, TSPAN33, FOXD3, BTN2A2, SKAP1, ADGRG4, MS4A4E, PLPP2, UTY,
OR4K1, DUX4, SACK1C, RBBP9, BEND3, NLRP2B, SGCA, MED10, ZFP1, DNAL4, GDPD3, ANGPTL3, ETFA, SCGB3A1, SRXN1, SRPK1, EI24, PSMF1, AGFG2, PLIN1, ADCYAP1R1, COX7A1, TNFRSF11A, GPN1, TNFRSF21,
PKD1L2, PPFIA2, ZNF462, RIPPLY3, YY1AP1, FASN, RSPH4A, TIMM10B, GPRC5A, MMRN2, MICAL3, OSTF1, NMRK1, VPREB3, CBY3, EID2, PTN, PSMG3, RAD51AP1, AKAP14, FERRY3, PDZD11, AMBRA1, UPK3A, RHBDL2,
DNAJC25, PTGDS, COBL, OR4N5, TRMT13, TLCD4, GPR18, SLC34A3, GPR179, NOL7, EDC3, LYG1, CSNK2A2, NKG7, RCCD1, ATP5F1B, SNTN, TRAM1L1, ATP1A2, RASSF6, RBM18, DDC, SLC37A4, IER3, UBAP1,
ANKHD1, CNOT9, ANTXR1, CCDC73, LRRC45, RORA, ARAP2, PEX5, MGAT4A, MUC19, FZD9, TRIM40, CYP4F22, SPARCL1, NR0B1, THNSL2, WTAP, GNL3, PBRM1, KRTAP29-1, UBA52, MAD2L2, ALDH3B2, KAT5, VGLL2,
GORAB, VPS35L, RGS12, SLC2A12, JAGN1, NECTIN4, RBM25, PRR18, LELP1, ARHGEF6, NMNAT3, TBC1D8B, LDHAL6B, MGAM, ALKAL1, FOXL3, OR14J1, PRSS50, ATXN10, OR2W3, ZBTB35, IL1RAP, PID1, FAR2, BUD23
